resistance to enzymatic treatment: decreased
Nakaseomyces glabratus CBS 138, Candida Genome Database phenotype annotations

The level of resistance to treatment with enzymes.

Genes whose perturbation gives this phenotype (1):
- PGS1 (CDP-diacylglycerol--glycerol-3-phosphate 3-phosphatidyltransferase): null, haploid, classical genetics, glucanases from Helix pomatia and lyticase from Arthrobacter luteus PMID:18343926
